microRNA set: interleukin-27-mediated signaling pathway (GO:0070106)
Species: Rattus norvegicus
Database: miEAA, GO Annotations indirect mature

microRNAs (1):
- rno-miR-17-5p
